Organism: Homo sapiens
Source: Harmonizome
Sets of proteins targeted by drugs by data aggregation

## BMS-911172
Genes: AAK1

## NAV2729
Genes: ARF6

## TUVUSERTIB
Genes: ATR, ATM

## VELIFLAPON
Genes: ALOX5AP

## TL13-112
Genes: ALK

## NITROPRUSSIDE
An iron coordination entity that has formula C5FeN6O. (Chemical Entities of Biological Interest Ontology, CHEBI_7596)
Genes: NPR1, ACE

## IRX-5183
Genes: RARA

## FIPAMEZOLE
Genes: ADRA2A, ADRA2B, ADRA2C

## CHRYSENE
An ortho-fused polycyclic arene found commonly in the coal tar. (Chemical Entities of Biological Interest Ontology, CHEBI_51687)
Genes: AHR, NFE2L2

## LGX-806
Genes: RAF1, BRAF

## METHANESULFONYL FLUORIDE
Genes: ACHE

## 2,4-HEXADIENAL
A fatty aldehyde that has formula C6H8O. (Chemical Entities of Biological Interest Ontology, CHEBI_82334)
Genes: RORC, ALDH1A1, NFE2L2

## EVODENOSON
Genes: ADORA2A

## RO-6870810
Genes: BRDT, BRD3, BRD2, BRD4

## AQ-13
Genes: ACKR1

## APG-2575
Genes: BCL2, FLT3

## NG29
Genes: BDKRB1

## T-62
Genes: ADORA1

## DIPIVEFRIN
The dipivalate ester of (+-)-epinephrine (racepinephrine). A pro-drug of epinephrine, the hydrochloride is used topically as eye drops to reduce intra-ocular pressure in the treatment of open-angle glaucoma or ocular hypertension. (Chemical Entities of Biological Interest Ontology, CHEBI_4646)
Genes: ADRA2A, ADRB1

## THIOPHENE
Genes: AR

## MBX-2982
Genes: GPR119

## ALLETHRIN
Genes: AR

## SULOCHRIN
Genes: POLH, APEX1, POLI

## FEXOFENADINE HYDROCHLORIDE
Genes: CCL17, SLCO2B1, HRH1, ALOX15, ABCB1

## CHEMBL:CHEMBL1784521
Genes: AR

## CLOMIPRAMINE HYDROCHLORIDE
Genes: SLC6A4, KCNH2, AR

## NSC 780521
Genes: DUOX2, NOX5, CYBB, NOX1

## 27-HYDROXYCHOLESTEROL
Genes: GPR183, NR1H2, NR1H3

## CUMENE HYDROPEROXIDE
A peroxol that is cumene in which the alpha-hydrogen is replaced by a hydroperoxy group. (Chemical Entities of Biological Interest Ontology, CHEBI_78673)
Genes: RORC, ALOX15, ESR1

## MEZLOCILLIN
Genes: AR


Collection: DGIdb Drug Targets 2026
